Organism: Homo sapiens
Source: Human Phenotype Ontology gene annotations

Genes with this phenotype in their diseases (3):
- BRAF (B-Raf proto-oncogene, serine/threonine kinase): Craniopharyngioma (ORPHA:54595, obligate)
- CTNNB1 (catenin beta 1): Craniopharyngioma (ORPHA:54595, obligate)
- LEPR (leptin receptor): obesity due to leptin receptor gene deficiency (OMIM:614963, obligate)

Further genes annotated to more specific terms (20):
- CDH2 (cadherin 2)
- CPLANE1 (ciliogenesis and planar polarity effector complex subunit 1)
- FAM149B1 (family with sequence similarity 149 member B1)
- GLI3 (GLI family zinc finger 3)
- KIAA0753 (KIAA0753)
- KIF7 (kinesin family member 7)
- MAN2C1 (mannosidase alpha class 2C member 1)
- OFD1 (OFD1 centriole and centriolar satellite protein)
- PDE6D (phosphodiesterase 6D)
- SIX6 (SIX homeobox 6)
- SMO (smoothened, frizzled class receptor)
- SOX2 (SRY-box transcription factor 2)
- SPG11 (SPG11 vesicle trafficking associated, spatacsin)
- TBC1D32 (TBC1 domain family member 32)
- TCTN3 (tectonic family member 3)
- TIAM1 (TIAM Rac1 associated GEF 1)
- TMEM216 (transmembrane protein 216)
- TMEM231 (transmembrane protein 231)
- TOPORS (TOP1 binding arginine/serine rich protein, E3 ubiquitin ligase)
- VPS16 (VPS16 core subunit of CORVET and HOPS complexes)

Phenotype: Abnormal hypothalamus morphology
Any structural anomaly of the hypothalamus.
Identifier: HP:0012286
Synonyms: Abnormal shape of hypothalamus; Abnormality of hypothalamus morphology; Abnormality of the hypothalamus
Parent terms: is a Abnormal diencephalon morphology
Child terms with annotated genes: Hypothalamic hamartoma (17); Hypothalamic atrophy (1); Dysgenesis of the hypothalamus (1); Interhypothalamic adhesion (1)
